GO term: epithelial-mesenchymal cell signaling
Species: Gallus gallus
Database: Gene Ontology annotations
Description: Any process that results in the transfer of information from an epithelial cell to a mesenchymal cell where it is interpreted.
Identifier: GO:0060684
Synonyms: epithelial-mesenchymal cell signalling
Parent terms: is a cell-cell signaling
Aspect: biological process
Evidence codes: NAS non-traceable author statement

Genes annotated directly (1):
- FGF8 (fibroblast growth factor 8): involved in, NAS PMID:9187149
